Crocidura caspica: curated Gene Ontology annotations
Source: UniProt-GOA
Evidence codes: ISS sequence or structural similarity

mitochondrial inner membrane (cellular component, GO:0005743)
- MT-CYB (Cytochrome b): located in, ISS
